Organism: Xenopus laevis
Source: Gene Ontology annotations
Aspect: molecular function
Evidence codes: IEA electronic annotation; ISS sequence or structural similarity

Genes annotated directly (3):
- adss1.L: enables, IEA; ISS
- adss1.S: enables, IEA; ISS
- adss2.L: enables, IEA

GO term: adenylosuccinate synthase activity
Catalysis of the reaction: L-aspartate + GTP + IMP = N(6)-(1,2-dicarboxyethyl)-AMP + GDP + 3 H+ + phosphate.
Identifier: GO:0004019
Parent terms: is a ligase activity, forming carbon-nitrogen bonds
